Organism: Homo sapiens
Source: Harmonizome dataset COSMIC Cell Line Gene Mutation Profiles
Set type: cell line
Association: gene-cell line associations by mutation of gene in cell line
Measurement: gene mutation by data aggregation

Genes (559):
A2M, AASDHPPT, ABCA4, ABCA5, ABCA8, ABCB1, ABCC9, ACAN, ACOD1, ACTC1, ACTR1A, ADAM12, ADAM7, ADAMDEC1, ADAMTS12, ADAMTS13, ADAMTS17, ADAMTS19, ADCY5, ADGRE1, ADGRG3, ADGRG4, ADIPOR1, AFTPH, AGBL4,
AGPAT4, AIMP2, ALDH9A1, ALDOB, ALOX15B, AMPD2, AMT, ANO2, ANOS1, ANP32A, AP2A1, APBB3, APC, API5, APOB, ARFGEF1, ARHGAP31, ARHGAP8, ARHGEF10L, ARHGEF18, ARHGEF38, ARID1A, ASB10, ASGR1, ASIP,
ASXL3, ATP10D, ATP2B2, ATP5MF, ATP8B2, ATP9A, AXL, BCAN, BCAS1, BCL2L12, BEST2, BHMT, BLM, BMP2, BNIP1, BNIP2, BRAF, BTG4, C2, C2CD3, CA1, CA8, CACNA1C, CACNA2D3, CANX,
CAPN12, CARF, CARS1, CC2D2A, CCDC122, CCDC27, CCDC9, CCNYL1, CCP110, CD63, CD8B, CD93, CDAN1, CDH17, CDH18, CDH20, CDK4, CEACAM21, CELSR1, CFAP92, CHD5, CHD6, CHEK2, CHKA, CHST15,
CHTF18, CIBAR2, CLCNKA, CLEC2B, CLEC4M, CLIC4, CLPB, CLTCL1, CMKLR2, CNPPD1, COL11A1, COL19A1, COL27A1, COL7A1, CPA2, CPNE9, CRACD, CRHBP, CSE1L, CSMD1, CSMD3, CTNNA2, CYP2U1, CYP4A11, CYRIA,
DAB2IP, DACT3, DCSTAMP, DDIT4L, DENND10, DENND4C, DGCR8, DHX29, DHX57, DIS3, DMKN, DMP1, DNAH12, DNAH2, DNM2, DOP1B, DPP4, DPP6, DSC2, DSEL, DST, DUOX2, EGFR, EHBP1L1, EIF3F,
EML6, ENTPD7, ENTPD8, EP400, EPN1, EPPK1, EPS15, ESPN, FAT1, FBH1, FBLN1, FHIP2B, FKBP9, FMN1, FOLH1, FOXG1, FOXRED2, FRAS1, FREM1, FREM2, FRMPD4, FSHR, FUT1, FYB1, GAD2,
GAGE2B, GALNT4, GAMT, GAN, GAS2L2, GBE1, GCN1, GGT7, GLT6D1, GLT8D2, GMPR2, GOLGB1, GPC6, GPR160, GPR61, GREB1L, GRIN3B, GRIPAP1, GRM2, GTF2E1, GTF3C5, GYPE, GZMA, H1-5, H2AC4,
HDAC1, HDAC4, HEPH, HERC1, HHATL, HIF1A, HLA-C, HNF4A, HNRNPA3, HOXD1, HS3ST2, HTATSF1, HYDIN, HYKK, IFITM2, IGFLR1, IGSF23, IHO1, IL27RA, IL36R, IL5RA, ILF3, IMMT, IMPDH2, INTS8,
IQSEC1, ITGAD, ITPR1, JAK2, JAK3, JMJD7-PLA2G4B, JPH1, KARS1, KAT6B, KBTBD12, KCNB2, KCNC2, KCNG3, KCNH5, KCNJ4, KCNJ6, KCNQ5, KDM4B, KIF3B, KIR3DL3, KIR3DX1, KLC3, KLHL13, LBP, LCE1F,
LCT, LILRA3, LILRA4, LILRA6, LILRB2, LILRB3, LLGL2, LMOD1, LPCAT4, LRP1B, LRRK2, LZTS3, MACF1, MAGEB2, MAGEC1, MAGEE2, MAN1B1, MAP1A, MAP2, MAP3K6, MAPK10, MCFD2, MED25, MEGF6, MGAM,
MLXIP, MOS, MPPED2, MROH2B, MRPL4, MTCL2, MTDH, MTM1, MTRR, MUC12, MUC16, MUC4, MUC5AC, MUC5B, MYH11, MYH14, MYH15, MYH2, MYH7, MYLK, MYO10, MYO16, MYO1G, MYOCD, MYOM2,
MYT1L, NAV3, NBEA, NCAM2, NCKAP1L, NCKIPSD, NDUFA9, NEB, NEDD4L, NEK9, NELL1, NFAT5, NFXL1, NFYC, NLGN4X, NLRP3, NLRP5, NOS1, NPY1R, NR4A2, NUP210, NXF5, NYNRIN, OBSCN, ODF2,
OPRK1, OR13D1, OR1J1, OR2M7, OR2W3, OR4D2, OR4K5, OR4M1, OR4N2, OR4N4, OR52B6, OR56A3, OR5D16, OR5H1, OR5H6, OTOGL, P2RX7, PADI3, PAF1, PAFAH2, PAK5, PARVA, PAX3, PCDH11X, PCDH15,
PCDHA1, PCDHA10, PCDHA11, PCDHA12, PCDHA13, PCDHA2, PCDHA3, PCDHA4, PCDHA5, PCDHA6, PCDHA7, PCDHA8, PCDHA9, PCDHAC1, PCDHAC2, PCDHB4, PCDHGB7, PDE4DIP, PDZD7, PDZRN4, PEX19, PGM5, PHLPP2, PHRF1, PIGG,
PIK3C2A, PIK3CB, PKD1, PKDREJ, PLCG1, PLEKHN1, PLPP3, PLXNA3, PLXNB3, POTED, PPP1R15A, PPP1R3A, PRB2, PRDM15, PROKR2, PROS1, PRR5-ARHGAP8, PRRC2A, PRRC2B, PSG1, PSG2, PSG8, PTCD1, PTEN, PTGES2,
PTGS2, PTPDC1, PZP, QSOX2, RABL6, RANBP2, RAP1GAP, RAP1GAP2, RAVER1, RB1, RECQL4, REPS1, RERGL, RFTN1, RHPN2, RIC3, RIMS4, RNF183, RNF220, RYR2, SACS, SALL4, SAMHD1, SATL1, SCG2,
SCN10A, SCN1A, SCN3A, SCUBE2, SEC24A, SEC24D, SELL, SEMA4D, SEMA4G, SEPTIN10, SEPTIN9, SERPINB7, SETD7, SF3B3, SH2D3C, SH3PXD2A, SH3RF3, SHANK2, SHANK3, SIGLEC1, SIRT4, SKIL, SLC14A2, SLC15A5, SLC22A14,
SLC25A52, SLC4A2, SLC6A6, SLC7A11, SLC8A3, SLCO1B3, SLIT2, SLIT3, SMARCA2, SMARCC1, SNCAIP, SNRK, SORCS3, SPATA31D1, SPATA31D4, SPEN, SPRED1, ST6GAL2, SYCN, SYCP2, SYDE2, SYMPK, SYNE1, TAAR8, TAF2,
TATDN2, TCHH, TDRD1, TDRD12, TGOLN2, THBS2, THNSL2, TIAM1, TJP1, TJP3, TK2, TLK2, TMC5, TMEM121B, TMEM40, TMIGD2, TMPRSS15, TMTC1, TP53, TPCN2, TPO, TPSD1, TRANK1, TRAPPC10, TRDN,
TRHR, TRIM28, TRIM59, TRPC4, TRPM2, TRPM5, TSHZ3, TSPAN3, TTC39C, TTN, TXLNB, UBASH3A, UBN1, UNC13A, UNC13B, UNC45B, UNC79, USF3, USH2A, USP26, USP34, USP39, USP54, UTP20, VANGL2,
VIP, VIT, VPS13B, VPS13C, WARS1, WDR33, WDR87, WWP2, XPOT, ZBP1, ZC2HC1C, ZDBF2, ZEB2, ZNF224, ZNF236, ZNF341, ZNF394, ZNF483, ZNF512B, ZNF518B, ZNF560, ZNF596, ZNF613, ZNF638, ZNF724,
ZNF749, ZNF816, ZNF827, ZNF831, ZNF99, ZNFX1, ZPLD1, ZSCAN21, ZSWIM8

Set: SK-MEL-28
